tyrosine metabolic pathway
Rattus norvegicus, Rat Genome Database Pathway Ontology annotations

Those metabolic reactions involved in the synthesis, utilization and/or degradation of tyrosine - a non-essential amino acid produced from phenylalanine and a precursor of thyroid hormones, catecholamines and melanin. Along with phenylalanine and tryptophan, it is one of the three aromatic amino acids.

Identifier: PW:0000052
Parent terms: is a hydrophobic amino acid metabolic pathway; is a amino acid metabolic pathway (KEGG)
Evidence codes: IEA electronic annotation; ISO sequence orthology

Genes annotated directly (2):
- Aoc1 (amine oxidase, copper containing 1): ISO from SMPDB
- Haao (3-hydroxyanthranilate 3,4-dioxygenase): ISO from SMPDB

Genes annotated directly: IEA from KEGG (17):
Adh4, Adh5, Adh6, Adh7, Aldh1a3, Aldh3b1, Aoc3, Aox1, Aox2, Got2, Hemk1, Lao1, Maob, Mettl6, Th, Tpo, Tyrp1

Genes annotated directly: IEA from KEGG; ISO from SMPDB (15):
Aldh3a1, Comt, Dbh, Dct, Ddc, Fah, Got1, Gstz1, Hgd, Hpd, Maoa, Mif, Pnmt, Tat, Tyr
